# idiopathic interstitial pneumonia

Organism: Homo sapiens
Source: Alliance of Genome Resources disease annotations
Evidence codes: IEA electronic annotation; IEP expression pattern; IMP mutant phenotype

A pneumonia located in the lung parenchyma of unknown cause.

Associated genes (7):
- CXCL5 (C-X-C motif chemokine ligand 5): marker, IEP PMID:18432520; IEP PMID:16085216
- KEAP1 (kelch like ECH associated protein 1): marker, IEP PMID:20718723
- SCGB1A1 (secretoglobin family 1A member 1): marker, IEP PMID:15467329
- CTSS (cathepsin S): marker, IEP PMID:32476947
- ICAM1 (intercellular adhesion molecule 1): marker, IEP PMID:19218648
- MTOR (mechanistic target of rapamycin kinase): implicated, IMP PMID:21444868
- IL6 (interleukin 6): marker via orthology, IEA based on Il6 (Rno)

Further genes annotated to more specific terms (3):
SFTPC, TNFRSF1A, TNFRSF1B

Identifier: DOID:2797
Synonyms: diffuse idiopathic pulmonary fibrosis; idiopathic fibrosing alveolitis; idiopathic interstitial pneumonias
Parent terms: is a interstitial lung disease; is a pneumonia
Child terms with annotated genes: cryptogenic organizing pneumonia (2); desquamative interstitial pneumonia (1)
